Organism: Homo sapiens
Source: Gene Ontology annotations
Aspect: biological process
Evidence codes: IDA direct assay; IEA electronic annotation; IMP mutant phenotype; ISS sequence or structural similarity

Genes annotated directly (12):
- KCNK2 (potassium two pore domain channel subfamily K member 2): involved in, IEA
- MIR1-1 (microRNA 1-1): involved in, ISS
- MIR17HG (miR-17-92a-1 cluster host gene): involved in, ISS (occurs in embryo stage)
- MIR199A1 (microRNA 199a-1): involved in, ISS
- MIR199B (microRNA 199b): involved in, ISS
- MIR200B (microRNA 200b): involved in, ISS (acts on population of fetal cardiomyocyte)
- MIR873 (microRNA 873): involved in, IDA PMID:28583401
- NOG (noggin): involved in, ISS; IEA; ISS PMID:10780858
- RBP4 (retinol binding protein 4): involved in, ISS; IEA
- TBX5 (T-box transcription factor 5): involved in, IDA PMID:11161571
- TP73 (tumor protein p73): acts upstream of or within, IMP PMID:18634800
- VGLL4 (vestigial like family member 4): involved in, ISS; IEA

GO term: negative regulation of cardiac muscle cell proliferation
Any process that stops, prevents, or reduces the frequency, rate or extent of cardiac muscle cell proliferation.
Identifier: GO:0060044
Synonyms: negative regulation of heart muscle cell proliferation
Parent terms: is a negative regulation of cell population proliferation; is a negative regulation of cardiac muscle tissue growth; is a regulation of cardiac muscle cell proliferation
Regulates: negatively regulates cardiac muscle cell proliferation
